Organism: Homo sapiens
Source: Harmonizome dataset DisGeNET Gene-Phenotype Associations
Set type: phenotype
Association: gene-phenotype associations curated from genetic association studies
Measurement: genetic association by data aggregation from genome-wide association and other genetic association studies

Genes (7):
PLAT, F13B, F13A1, F7, PURA, S100B, NOTCH3

Gene list: Hematoma
Link: https://www.disgenet.org/browser/0/1/0/C0749098
